# SUMOylation of ubiquitinylation proteins

Organism: Homo sapiens
Source: Harmonizome dataset Reactome Pathways 2024
Set type: pathway
Association: protein-pathway associations from curated pathways
Measurement: association by literature curation

Genes (39):
AAAS MDM2 NDC1 NUP107 NUP133 NUP153 NUP155 NUP160 NUP188 NUP205 NUP210 NUP214 NUP35 NUP37 NUP42 NUP43 NUP50 NUP54 NUP58 NUP62 NUP85 NUP88 NUP93 NUP98 PIAS1
PIAS2 PIAS4 PML POM121 POM121C RAE1 RANBP2 SEC13 SEH1L SUMO1 TPR TRIM27 UBE2I VHL

Link: https://reactome.org/PathwayBrowser/#/R-HSA-3232142
